# Abnormally Low-Pitched Voice

Organism: Homo sapiens
Source: Harmonizome dataset DisGeNET Gene-Disease Associations
Set type: disease
Association: gene-disease associations curated from genetic association studies
Measurement: genetic association by data aggregation from genome-wide association and other genetic association studies

An abnormally low-pitched voice. (Human Phenotype Ontology, HP_0010300)

Genes (14):
NIPBL TRPS1 SMC1A SRPX2 RAD21 KMT2A GRIN2A SETD5 NSD1 EZH2 SMC3 HDAC8 SUZ12 EED

Link: https://www.disgenet.org/browser/0/1/0/C4023915
